Organism: Homo sapiens
Source: ChEA3 tissue library, heart
Content: genes co-expressed with the factor in samples of this tissue

Co-expressed genes (300):
TTC9C, TGDS, SPATA7, SIKE1, ZKSCAN5, ZNF197, CEP57, APPBP2, IREB2, CDC23, ZNF184, PRMT9, PPIL3, RALGPS2, MAP2K4, HDIP1, TSGA10, LMBR1, GSTCD, MALT1, CRNKL1, TRIM23, PLAG1, CCDC191, LDAH,
OSBPL9, IFT57, ZNF627, BTAF1, HNRNPLL, MAP3K7, ZNF599, ZC2HC1A, PDCD7, DDX50, FBXO33, GTF2B, SRP54, ANKRA2, C1orf52, EAPP, THG1L, MAPK8, GMCL1, SFXN1, ZKSCAN4, FRS2, RBAK, CAAP1, RAD54B,
HNRNPC, TAF2, WDR48, ESCO1, TBC1D5, FANCF, CDK8, ZNF561, HSPA13, PMS2CL, ZNF616, ZNF830, RHOBTB3, ERI2, PALS1, LPIN2, AHCYL2, CDK19, RHNO1, AKAP10, MAGOHB, RARS2, DDX52, SF3B1, ZNF449,
PPIL4, CMTM4, BTBD7, RNF170, SESTD1, PPP4R3A, RBBP8, APTX, LZTFL1, RCOR1, COPB1, BET1, PRPF39, C1orf74, C10orf88, VPS35, LRCH2, ZBTB5, ZBTB33, DNAJC18, NAA35, KLHL11, GPATCH2, ZFAND1, DHX40,
VHL, ZNF138, TRMT10A, CELF5, FBXO36, AASDH, KBTBD7, ZFR, FBXL2, ZC3H8, FBXO22, ETAA1, CCNG2, PAPOLG, WDR19, ZNF12, RBBP9, PPM1D, PRR3, TTC3, ZNF391, ADAT2, NAPB, NSD3, ZNF226,
ZNF329, TOMM20, CMTR2, TXNDC16, TMEM60, RBPJ, SPMIP4, AGPAT4, HOMEZ, YME1L1, DZIP3, TNKS2, ZNF180, SLC30A6, PHF6, TRMT11, ZNF317, SPIN3, CLHC1, HSDL1, DDX18, AP3B1, NIPAL1, ZSCAN12, ANAPC1,
EIF3E, RPAP3, TOPORS, PRPF40A, ORMDL1, RBFOX2, PIBF1, SMG8, FAM76B, TP53BP2, SKIDA1, GNAI1, MOB1B, SETDB1, ZDBF2, ARL13B, LTA4H, SUZ12, TIGD2, LIN54, TCF12, RPGRIP1L, UBTD2, ZBED8L, CD2AP,
ODAD4, DUSP11, ZNF230, ARHGAP42, KCNIP4, GMPS, SLC18B1, DNAJC6, SNX5, YIPF6, DESI2, C11orf58, NEDD1, USP42, VIRMA, POLR2B, ELMOD2, RAD18, NARS1, PWWP2A, ACTR8, REST, NXT2, UBXN7, CCDC90B,
THAP2, TDP1, DCAF17, JMJD1C, TP53BP1, BBS4, TTC32, C14orf119, FZD3, APAF1, ZNF334, CEP290, RLIG1, TTC17, ZNF823, PIGM, EXTL2, MYEF2, MPHOSPH9, ANKMY2, SMARCAD1, PEX2, BLOC1S5, KIAA0753, OARD1,
SUV39H2, BBX, CPSF6, BCLAF1, ZNF14, FLVCR1, OSBPL8, KIAA1586, TMEM135, ZCCHC9, WDR5B, WDCP, SAXO6, TMEM184C, CSTF1, YARS2, MTMR2, ZNF487, RNF111, ZKSCAN8, TLK1, ARID4B, RAD51B, ZFP82, LRP6,
PRKCI, KLHL9, DCLRE1C, AMACR, ZSCAN16, DNAAF2, BCL10, EFL1, CCNT2, KIAA1143, PURG, RDH11, PRRC1, VPS54, ATF2, S100PBP, SEC23IP, ZMYM1, MFSD8, COIL, SMAD5, EEF1B2, ARL5B, KATNA1, PUS3,
RNF138, DCAF7, SNX24, SKIL, INSIG2, MIS18BP1, BBS10, ZBED4, BCL2L11, GDI2, MED17, ZFP37, MIB1, ITGB3BP, MID1, ZNF606, ZNF614, KRABD5, ARMCX3, ZNF286A, ZNF709, FAF2, CEP162, ARL10, CNOT6

Transcription factor: ZNF610 (zinc finger protein 610)
